Organism: Homo sapiens
Source: Harmonizome
Protein domains predicted for gene products based on sequence similarity to known domain signatures

## Thyrotropin-releasing hormone
Genes: TRH

## Adenylosuccinate lyase
Genes: ADSL

## NAD-dependent epimerase/dehydratase, N-terminal domain
Genes: GALE, GMDS, NDUFA9, TGDS, GFUS, UXS1

## Lysosome-associated membrane glycoprotein
Genes: CD68, LAMP1, LAMP2, LAMP3, LAMP5

## D-glucuronyl C5-epimerase
Genes: GLCE

## Cytochrome b245, heavy chain
Genes: CYBB, NOX1, NOX3, NOX4

## LsmAD domain
Genes: ATXN2, ATXN2L

## Thioredoxin/glutathione reductase selenoprotein
Genes: TXNRD1, TXNRD2, TXNRD3

## Histone-binding protein RBBP4, N-terminal
Genes: GRWD1, RBBP4, RBBP7

## Leucine-rich repeat, ribonuclease inhibitor subtype
Genes: NLRP3, RNH1

## PCAF, N-terminal
Genes: KAT2A, KAT2B

## Na,K-Atpase Interacting protein
Genes: NKAIN1, NKAIN2, NKAIN3, NKAIN4

## RNA polymerase archaeal subunit P/eukaryotic subunit RPABC4
Genes: POLR2K

## MIF4G-like, type 1
Genes: NCBP1

## Heme transporter HRG
Genes: SLC48A1

## Interferon lambda
Genes: IFNL1, IFNL2, IFNL3, IFNL4

## I-BAR domain containing protein MIM/ABBA
Genes: MTSS1, MTSS2

## Acyl-CoA thioesterase
Genes: ACOT8

## RNA polymerase, N-terminal
Genes: POLR1A, POLR2A, POLR3A

## Methyltransferase NNMT/PNMT/TEMT, conserved site
Genes: INMT, NNMT, PNMT

## DNA-repair protein Xrcc1, N-terminal
Genes: XRCC1

## Proteasome assembly chaperone 1
Genes: PSMG1

## Peptidase M24B, X-Pro dipeptidase/aminopeptidase P, conserved site
Genes: PEPD, XPNPEP1, XPNPEP2

## Dynactin subunit p22
Genes: DCTN3

## Ribosomal protein L4/L1e
Genes: MRPL4, RPL4

## Alpha-D-phosphohexomutase, alpha/beta/alpha domain II
Genes: PGM1, PGM2, PGM2L1, PGM3, PGM5

## E3 SUMO-protein ligase PIAS1
Genes: PIAS1

## LIM domain-binding protein 1
Genes: LDB1

## Transmembrane protein 170
Genes: TMEM170A, TMEM170B

## Cationic amino acid transport permease
Genes: SLC7A1, SLC7A2, SLC7A3


Collection: InterPro Predicted Protein Domain Annotations
